Gene list: Buschke Ollendorff syndrome
Species: Homo sapiens
Database: Enrichr library Rare Diseases AutoRIF ARCHS4 Predictions
Set type: genes associated with a disease
Resource: https://amp.pharm.mssm.edu/geneshot/

Genes (200):
KIF13A, H6PD, SEC23A, BMP1, TRIO, CCDC80, ATP2B4, SGMS2, TRAM2, FKBP10, TNFRSF11B, RAB23, EFEMP2, SERPINH1, TEAD1, SYNJ2, ALDH1L2, CLMP, PDGFRB, TIMP2, CCN1, COL16A1, NT5E, ADAM9, FN1,
ANO6, MYO1C, RAB11FIP5, RECK, PARVA, ITGAV, PALM2AKAP2, FKBP9, BPNT2, SOCS5, RIC1, EVC, PCDHGB5, MYOF, CALD1, CAV1, JCAD, ATP13A3, LTBP2, FBN1, FAM114A1, ATP8B1, SLC38A2, CAPN2, COL6A2,
MICAL2, GNG12, THBS1, ADAMTS2, WWC2, CDC50A, YAP1, ATL3, OXTR, ASCC3, KDELR3, LOX, LATS2, AFAP1, MRC2, SEC61A1, SNTB2, CD248, LOXL2, ADAMTSL1, CLIC4, HDLBP, COL1A2, CREB3L1, CRIM1,
GREM1, GPR176, HEG1, FSTL1, ADAMTS1, AFF4, TPM4, FERMT2, CDH11, LAMB1, TWIST2, GALNT5, TRAM1, PTPRK, VASN, MXRA8, ACO1, FLNA, HSD11B1, GALNT10, CHST3, ITGA11, ITGBL1, ARSJ, SPARC,
MYH9, RCN3, MYL9, ZBTB38, COL5A2, ITGB1, GAS6, NEK7, ASPH, CCND1, USP53, ARHGAP29, RAI14, FRMD6, OSMR, LMO7, SH3BP4, DDR2, LAMA4, LAMB2, NID2, NDST1, EPG5, LRP1, DOCK1,
PTPN14, COPZ2, FNDC3B, COL5A1, COL6A3, IL6ST, TRIP12, ADAMTS12, PKD2, PXDC1, SH3PXD2A, SEC24D, COL1A1, VCL, UGGT1, SLC12A4, NIBAN2, PVR, TM9SF3, NTN4, VEGFC, ACTN1, BDNF, RRBP1, TGFBR2,
HIF1A, EHD2, CAVIN1, SHC1, SNX33, KIRREL1, AHNAK, TAGLN, IGFBP4, SYDE1, FBLN2, LPP, TGFBI, KANK2, CALU, STC2, SETD7, LIMA1, CEMIP, DAB2, PRRX1, MYO1B, ARHGEF12, COL12A1, CREB3L2,
CKAP4, SEPTIN10, SEPTIN11, GPX8, MMP2, EXT1, LPAR1, TWSG1, NOTCH2, C1S, PXDN, LAMC1, COL6A1, CCN2, LTBP1, MYLK, ADGRA2, ITGA2, CHPF2, SLC39A14, CPD, AC090094.1, PLOD2, C1R, LOXL1
